Organism: Homo sapiens
Source: Human Protein Atlas

Genes (369):
A2ML1, ABAT, ABCA12, ABHD8, ACBD4, ACBD7, ACOT1, ACOT2, ADGRB1, ADORA2B, AHDC1, AKAP1, ALDH1L1, ANKRD34A, ANKS1A, APCDD1, ARHGEF12, ARID5B, ARK2C, ASCL1, ASIC1, ASPH, ASRGL1, ATAD3A, ATP23,
ATXN1, AXIN2, B3GLCT, BBS1, BHLHE40, BMAL1, BMAL2, BRD3OS, BRINP2, C11orf87, C12orf71, C16orf89, C19orf44, C3orf52, C4orf36, CABLES1, CACNA1C, CACNA1D, CADM2, CARMIL1, CCDC163, CCDC28B, CCDC85A, CCND3, CCSAP,
CDH2, CDH24, CDKL5, CEP112, CHLSN, CHML, CHRM3, CHST10, CHST7, CKB, CLDN10, CLIC5, CMTR1, CNTD1, CNTFR, CNTN5, COL23A1, COL5A1, COL6A5, COMMD7, COX7B2, CPE, CPLANE2, CPNE8, CRB1,
CT55, CTDSPL, CTNNA2, CYRIA, DCAF4L1, DCAF5, DCHS1, DCP1B, DDAH1, DENND1B, DHX33, DHX57, DRC11, DTX1, EDEM1, EFNB1, ELOVL2, EMX2, ENSG00000281039, EPM2A, F3, FAM107A, FAM120AOS, FAM193B, FAR2,
FBXL17, FGD6, FHIP2A, FIGN, FJX1, FMN2, FOXRED2, FRMPD4, FSBP, FUT9, GABBR2, GAGE12B, GID8, GJB6, GJC3, GLDC, GLI3, GMEB2, GNL1, GOLGA7B, GPAM, GPM6A, GRAMD1C, GRID1, GRK5,
GSDME, GSTM1, GTF2H4, H1-7, HDDC3, HIVEP2, HLF, HMG20A, HS2ST1, HS6ST1, HSD17B6, IFT38, IGHV2-70, IL17RB, IL33, INAVA, INSYN1, KALRN, KCNK17, KCNMA1, KIAA0825, KIAA1549, KIF3B, KITLG, KLHL25,
KLHL26, KLHL36, LAMA3, LGALS3, LOC128092249, LONRF1, LPCAT1, LRP1B, LRRC17, LRRC39, LRRC59, MAGI2, MAL2, MAP3K5, MAPK12, MED9, MEF2A, MEGF8, MEPCE, METTL9, MGLL, MICALL2, MLLT1, MMP28, MT3,
MTA1, MTFR1L, MYORG, MYOZ2, NABP2, NAPRT, NAT14, NCAN, NCOA1, NCOA2, NDP, NEK4, NIM1K, NLRP2, NMRK2, NOTCH2NLB, NOTCH2NLC, NOTCH2NLR, NR2E1, NR2F1, NRCAM, NRG3, NRSN2, NTM, NTN3,
NTRK2, NUDT3, NUMB, OBSL1, OLFM2, OPCML, OTOS, OTX1, PAH, PAPLN, PARVB, PCDHB10, PCDHB11, PCDHB12, PCDHB13, PCDHB14, PCDHB3, PCDHB5, PCDHB6, PCDHB7, PCDHB8, PCDHB9, PCK1, PDE4D, PDE7B,
PDGFC, PDXK, PIP4K2C, PIWIL4, PKIG, PLAGL1, PLEKHA5, PLEKHA6, PLIN5, POFUT3, POU2AF3, PPFIBP1, PPP1R13B, PPP1R16A, PPP1R3G, PPP2R2C, PRDM11, PRICKLE1, PRPS2, PSCA, PTCH2, PTH2R, PTN, PTP4A3, PTPN9,
PTPRF, PTRH1, PXYLP1, RAB11FIP2, RAI2, RANBP3L, RARA, RASA4, RASA4B, RASAL2, RASD1, RAVER2, RBSN, REP15, REPS1, RFTN1, RGPD4, RGR, RHBDL1, RHCG, RHNO1, RHOBTB2, RING1, RNF121, RNF215,
RNF39, RNF44, ROBO3, RTL6, RYR3, S100A14, SARDH, SDCBP2, SENP3, SFXN5, SIRPA, SLC12A5, SLC13A5, SLC15A2, SLC16A14, SLC1A2, SLC1A3, SLC25A18, SLC25A42, SLC2A4, SLC37A1, SLC4A4, SLC6A1, SLC7A10, SMAD1,
SMARCC2, SNX31, SORBS1, SOX21, SOX5, SPATA2, SPATS2L, ST6GALNAC4, STIM1, STK17B, STK38L, STON2, STOX1, SYCP2L, SYT7, TBC1D10A, TCERG1L, TFIP11, TGFB2, THAP4, TICAM1, TLCD1, TMDD1, TMEM131, TMEM132A,
TMEM221, TMEM94, TMOD2, TNFRSF11A, TNFSF12, TNNT1, TNPO2, TOX, TPM1, TPST2, TRABD2A, TRAF3IP2, TRAF7, TRAK1, TRBV5-5, TRBV7-6, TRIB1, TRIM25, TRIM45, TRIO, TROAP, TTN, TTYH3, UBQLN4, UMODL1,
URGCP-MRPS24, USP46, UTP14C, VPS13D, VWCE, WASF3, WIF1, WSB2, XPO5, ZBTB21, ZNF273, ZNF358, ZNF362, ZNF425, ZNF428, ZNF443, ZNF689, ZNRF3, ZSCAN1

Gene class: Brain expression cluster 40: Astrocytes - Astrocyte-neuron interactions
